mir-8071
Homo sapiens, miEAA, miRBase Family precursor

microRNAs (2):
- hsa-mir-8071-1
- hsa-mir-8071-2
